Organism: Homo sapiens
Source: MSigDB 2026.2.Hs, WikiPathways

Members (33):
BCL6, BCOR, DUSP6, EED, EZH2, H2AB1, H2AB2, H2AB3, H2AJ, H2AX, H2AZ1, H2AZ2, H3-3A, H3-3B, H3C1, H3C10, H3C11, H3C12, H3C13, H3C14, H3C15, H3C4, H3C6, H3C7, H3C8,
KDM2B, MACROH2A1, MACROH2A2, MAPK1, MAPK3, PCGF1, RNF2, SUZ12

Gene set: WP_FBXL10_ENHANCEMENT_OF_MAP_ERK_SIGNALING_IN_DIFFUSE_LARGE_B_CELL_LYMPHOMA
FBXL10 enhancement of MAP ERK signaling in diffuse large B cell lymphoma
Exact source: WP4553
